Organism: Mus musculus
Source: MSigDB 2026.2.Mm, Mammalian Phenotype Ontology

Members (9):
- Kcna1 (potassium voltage-gated channel, shaker-related subfamily, member 1)
- L1cam (L1 cell adhesion molecule)
- Rad23b (RAD23 homolog B, nucleotide excision repair protein)
- Spns2 (SPNS lysolipid transporter 2, sphingosine-1-phosphate)
- Nsun2 (NOL1/NOP2/Sun domain family member 2)
- Acta1 (actin alpha 1, skeletal muscle)
- Ltbp3 (latent transforming growth factor beta binding protein 3)
- Ror2 (receptor tyrosine kinase-like orphan receptor 2)
- Awat2 (acyl-CoA wax alcohol acyltransferase 2)

Set: MP_EXCESSIVE_TEARING
an unusually high amount of fluid in the eye, either oversecreted by the lacrimal glands, or due to imperfect drainage by the tear conducting passages, often resulting in overflow of fluid from the eye onto the cheek
Exact source: MP:0001349
